Gene list: positive regulation of ossification
Species: Homo sapiens
Database: Harmonizome dataset GO Biological Process Annotations 2015
Description: Any process that activates or increases the frequency, rate or extent of bone formation. (Gene Ontology, GO_0045778)
Link: http://amigo.geneontology.org/amigo/term/GO:0045778
Set type: biological process

Genes (83):
ACVR1, ACVR2A, ACVR2B, ADRB2, ASXL2, ATP6AP1, ATRAID, BMP2, BMP4, BMP6, BMP7, BMPR1A, BMPR1B, BMPR2, CALCA, CCN1, CD276, CEBPA, CEBPB, CLIC1, CTHRC1, CTNNB1, CTNNBIP1, DDR2, DLX5,
FAM20C, FBN2, GDF2, GJA1, GLI3, GNAS, GPM6B, HEY1, HGF, ID4, IFITM1, IGF1, IL6, IL6R, IL6ST, ILK, JAG1, JUND, KL, LRP6, LTF, MEF2C, MEN1, MIA3, MSX2,
NELL1, NIPBL, NPNT, NPPC, OSR1, OSR2, OXT, P2RX7, PDLIM7, PKDCC, PRKD1, PTH, RUNX2, SFRP2, SMAD1, SMAD3, SMAD5, SOX11, SUCO, TAC1, TACR1, TFAP2A, TGFB1, TGFB2, TGFB3,
TOB2, TP63, WNT10B, WNT4, WNT5A, WNT7B, ZBTB16, ZHX3
